Organism: Homo sapiens
Source: ChEA3 tissue library, ovary
Content: genes co-expressed with the factor in samples of this tissue

Co-expressed genes (300):
GOLPH3L, ZNF736, BICRAL, PLEKHG1, INTS3, RASSF9, PER3, AC004945.1, SLFN5, MKRN1, MAML2, KIAA1217, KDM5B, STAT2, ANGPTL1, RNPC3, PSPC1P1, CBLB, PLXDC2, TMOD1, SON, SP1, LTV1P1, ATP2B4, NDUFB5P1,
SRGAP3, AFF1, NLRP8, JAG1, ZNF532, HSPD1P9, PBX1, ATF7IP, TRBVA, PCDHGB6, SLC24A2, MAP10, CPQ, AFDN, ZNF776, TSHZ2, KIDINS220, SDCBPP1, EVC2, PLCB1, UBE2H, ZNF862, TCF12, CTD-2012J19.1, SVIL,
TRIM38, NR1D2, TRBV5-2, AC006116.22, AKTIP, MAP2, HIVEP2, SHPRH, HSPE1P10, CACHD1, CCNG2, SYT14P1, RP3-437C15.1, RP11-420H19.2, LA16C-60G3.8, PTMAP6, RP11-795H16.2, AMER3, RALGAPB, KDM7A, DLG3, ST13P20, FAM184A, KMT2C, MTND1P29,
AC005822.1, ERBB4, MDM4, TGIF2, SPMIP8, UBE2Q2P10, RP11-457K10.2, ZNF33A, AC005251.3, IFT172, FAM90A22, BCAP31P1, AXIN2, GPC4, LRRN2, GRHL2, MARF1, EPC1, NRCAM, AC006427.2, NANOGP1, SFT2D2, GFAP, ZNF641, AC009237.8,
KLHL38, RDH8, RP11-185N2.1, SOS1, RP11-535M15.2, HIF3A, UBN2, RPL22P11, ZNF678, LPP, PEAK1, CFLAR, ITSN1, FCHSD2, MACC1, HMGB3P27, RP11-351I21.7, ARHGEF34P, NICN1, ZC3H6, CTD-2593A12.4, RNF5P1, ZRSR2P1, LRIG3, SETP9,
CHL1, REDIC1, RP11-2H8.4, OR7E128P, NMNAT1P5, CTD-2013N17.1, SYNRG, OR5AP2, BMPR2, SPTLC3, HIP1, SHROOM3, RHEX, PDLIM1P4, PELI2, GOLGA2P3Y, PAXIP1, AC005752.10, CNTN4, RP11-266K4.1, LGR5, BCL6, ZBTB7C, P2RY8, SNX19,
SLFN12L, FRG2C, MTND5P28, TMTC2, ZBTB20, FNBP1L, RAPGEF5, ZHX2, MMAA, DRC11, HSP90AB7P, SMIM8, NCALD, NEO1, HYCC2, CTAGE9, ATP10A, NMD3P1, GBP1P1, RP11-687F6.4, SPATA6L, LAMTOR3P2, RAB11FIP4, EDA, GTF2I,
DENND11, RP11-271C24.3, RP3-525L6.2, ESR1, SMARCC2, SCD5, INPP4A, ACSS3, RP11-334E6.2, GUCY1A2, ZNF670-ZNF695, ZKSCAN1, RP11-291L19.1, ADNP, ERAP1, TCF4, S100A1, TNFRSF19, ARHGAP42P4, RPL19P18, MTX2, DR1, KAT14, TARS3, FMO8P,
CROCCP3, PHC3, CCDC6, LSM8, ACMSD, RNF38, BICD1, RP11-312A15.1, ELOA3BP, TRRAP, BTLA, PBXIP1, ZNF43, ARHGAP32, GTF2IRD1P1, ZNF302, KLF12, DTX3L, SCNN1A, BRD10, FRG2, RP11-690C23.5, BOC, ZDHHC21, MED28,
USP33, CDC73, ADGRA3, KLHL24, PCDHA10, FGFR2, SYT11, DCAF5, VGLL4, VANGL1, SPICE1, SLC8A2, PDXDC1, PPP1R12B, RP11-894J14.5, CHD6, ARNT, CTAGE8, COL9A2, GS1-124K5.2, ANKRD65, QRICH2, PLEKHM3, SPEN, ZNF253,
PRR14L, CHD7, RPS21P4, ARHGEF3, MGAT4A, RPS6P2, RNF217, EPM2AIP1, KLHL14, GEMIN6, RP11-301M17.2, FHDC1, CLMN, TAS2R39, EHF, PPL, ZNF518A, ATOSA, RP11-357G3.2, EHD3, ATP8B1, TPH2, KDM3A, CHMP3, RP11-46A10.6,
ZNF785, MTCL2, MYO5B, DRC3, RPL5P14, RP11-346M5.1, THRB, LY75, SLC25A48, PLXNB1, CEP350, USP17L18, NAT8, MAGI1, CHCHD3, C3, TTC3, OR7A19P, RP11-211A18.2, ZNF397, STMN4, TMEM182, MAP3K1, CCDC8, PVRIG

Transcription factor: ZNF608 (zinc finger protein 608)
